Pulmonary valves agenesis
Homo sapiens, Enrichr library Rare Diseases AutoRIF Gene Lists

Set type: genes associated with a disease
Resource: https://amp.pharm.mssm.edu/geneshot/

Genes (230):
ABCC6, ABCC8, ABO, ACD, ACE, ACR, ACTA2, ADA, ADAMTS2, ADAMTS5, ADM, AFP, AGA, ALK, ANG, APC, APCS, ARC, ARSL, ASL, ATM, ATR, BAD, BAX, BCR,
BMP2, BOLL, BORA, BRAF, C2, C3, C5, C6, C7, CA2, CAD, CASP3, CAST, CD4, CFTR, CGA, CHIA, CHM, CHUK, CITED2, CNP, COIL, COL1A1, COL1A2, COL2A1,
COL3A1, COL5A1, COL5A2, COL5A3, COL6A1, COL6A2, CPD, CRELD1, CRP, CTSB, CUL7, CYP11B1, DAO, DCD, DCX, DOLK, ECD, EGFR, EIF2AK3, ELN, ENPP1, FAS, FASLG, FBLN5, FBN1,
FEV, FN1, FOXC1, GALE, GALNS, GAN, GATA4, GATA5, GATA6, GDNF, GFRA1, GFRA2, GFRA3, GGCX, GJA1, GLA, GZMB, HAND1, HAND2, HBA1, HEY1, HEY2, HEYL, HNF1B, HP,
HTT, IDE, IDS, INA, INS, INVS, ITCH, ITGB8, JAG1, KCNJ11, KCNJ2, KIN, KIT, KRAS, KY, LAT, LBH, LGALS3, LPA, LRP2, MAL, MAP2K1, MAP2K2, MARCO, MARS1,
MGA, MGP, MIP, MOK, MPI, MSN, MVD, MVP, MYC, NANOG, NF1, NFATC4, NIN, NKX2-5, NMS, NODAL, NOS3, NOTCH1, NOTCH2, NOTO, NRAS, OSCAR, PAH, PDF, PDX1,
PIP, PITX1, PITX2, PITX3, PKD2, PKHD1, PLN, POLE, POU5F1, PRKN, PRRX2, PSD, PTER, PTF1A, PTH, PTPN11, PTPN6, PTS, PVR, RAF1, RAN, RELA, REN, RET, RFX6,
RHD, RHO, RIT1, ROR2, RPS6KA3, RXRA, RYR1, RYR2, RYR3, SALL1, SCD, SELL, SHBG, SHF, SHOC2, SLC2A10, SLC6A4, SMAD1, SMAD2, SMAD3, SMAD4, SMAD5, SMAD9, SMS, SOS1,
SOX11, SOX2, SOX4, SRF, SRI, SRL, SSB, STS, TANK, TAT, TBX5, TCF3, TF, TG, TGFB1, TGFB2, TGFB3, TGFBR1, TGFBR2, TNF, TNXA, TNXB, TPM3, TRIM21, TRIO,
TTPA, VIP, VWF, WT1, ZEB2
